Organism: Candida dubliniensis CD36
Source: Gene Ontology annotations
Aspect: biological process
Evidence codes: IEA electronic annotation

Genes annotated directly (1):
- CD36_21510 (uncharacterized protein): acts upstream of or within, IEA

GO term: ketone body catabolic process
The chemical reactions and pathways resulting in the breakdown of ketone bodies, any one of the three substances: acetoacetate, D-3-hydroxybutyrate (beta-hydroxybutyrate) or acetone. Ketone bodies can be used as an energy source as an alternative to glucose. Utilization of ketone bodies in peripheral tissues involves conversion of acetoacetate to acetoacetyl-CoA, which is then converted to two molecules of acetyl-CoA.
Identifier: GO:0046952
Synonyms: ketolysis; ketone body breakdown; ketone body catabolism; ketone body degradation; utilization of ketone bodies
Parent terms: is a small molecule catabolic process; is a fatty acid derivative catabolic process
